Regurgitation
Homo sapiens, Enrichr library DisGeNET

Set type: genes associated with a disease
Resource: https://www.disgenet.org

Genes (20):
TLX2, LMCD1, HEY2, LDHA, ACTB, HLA-C, CLDN7, TGFBR2, HLA-DRB1, SLN, CYP11B2, GALNT1, RBM45, FBN1, POTEF, MYH7, CLDN1, TNF, MMP3, CKB
